# hemangioma

Organism: Xenopus tropicalis
Source: Alliance of Genome Resources disease annotations
Evidence codes: IEA electronic annotation

A cardiovascular organ benign neoplasm that has material basis in endothelial cells that line blood vessels and is characterized by increased number of normal or abnormal vessels filled with blood.

Associated genes (2):
- mmp2 (matrix metallopeptidase 2): marker via orthology, IEA based on MMP2 (Hsa)
- slc2a1 (solute carrier family 2 (facilitated glucose transporter), member 1): marker via orthology, IEA based on SLC2A1 (Hsa)

Further genes annotated to more specific terms (65):
- tek (TEK receptor tyrosine kinase)
- LOC100489735 (matrix metalloproteinase-18)
- arrb1 (arrestin beta 1)
- lemd3 (LEM domain containing 3)
- gnaq (guanine nucleotide binding protein (G protein), q polypeptide)
- LOC100491214 (matrix metalloproteinase-18)
- vhl (von Hippel-Lindau tumor suppressor)
- il6 (interleukin 6)
- ptgis (prostaglandin I2 (prostacyclin) synthase)
- timp4 (TIMP metallopeptidase inhibitor 4)
- kras (KRAS proto-oncogene, GTPase)
- slc18a1.3 (solute carrier family 18 member A1 gene 3)
- col1a1 (collagen, type I, alpha 1)
- mmp9.2 (matrix metallopeptidase 9 gene 2)
- stk25 (serine/threonine kinase 25)
- pik3ca (phosphatidylinositol-4,5-bisphosphate 3-kinase catalytic subunit alpha)
- glmn (glomulin, FKBP associated protein)
- rasa1 (RAS p21 protein activator (GTPase activating protein) 1)
- fn1 (fibronectin 1)
- dll4 (delta-like 4)
- naga (N-acetylgalactosaminidase, alpha-)
- smad9 (SMAD family member 9)
- slc18a1.4 (solute carrier family 18 member A1 gene 4)
- pdcd10 (programmed cell death 10)
- map2 (microtubule associated protein 2)
- map3k3 (mitogen-activated protein kinase kinase kinase 3)
- ccn1 (cellular communication network factor 1)
- stk26 (serine/threonine kinase 26)
- pten (phosphatase and tensin homolog)
- nos3 (nitric oxide synthase 3)
- notch4 (notch 4)
- krit1 (KRIT1, ankyrin repeat containing)
- cdc42bpb (CDC42 binding protein kinase beta)
- ccm2 (CCM2 scaffold protein)
- hey1 (hes related family bHLH transcription factor with YRPW motif 1)
- slc18a1 (solute carrier family 18 member A1)
- slc18a1.8 (solute carrier family 18 member A1 gene 8)
- eif2ak4 (eukaryotic translation initiation factor 2 alpha kinase 4)
- sars1 (seryl-tRNA synthetase 1)
- dmpk (DM1 protein kinase)
- arrb2 (arrestin beta 2)
- acvrl1 (activin A receptor like type 1)
- eng (endoglin)
- flt4 (fms related tyrosine kinase 4)
- vegfb (vascular endothelial growth factor B)
- epas1 (endothelial PAS domain protein 1)
- fgf2 (fibroblast growth factor 2)
- stk24 (serine/threonine kinase 24)
- ace (angiotensin I converting enzyme)
- rnf213 (ring finger protein 213)
- cdc42bpg (CDC42 binding protein kinase gamma)
- hif1a (hypoxia inducible factor 1 subunit alpha)
- des (desmin, gene 1)
- vegfa (vascular endothelial growth factor A)
- cxcr4 (C-X-C motif chemokine receptor 4)
- cdc42 (cell division cycle 42)
- kdrl (kinase insert domain receptor like)
- antxr1 (ANTXR cell adhesion molecule 1)
- rbp4 (retinol binding protein 4)
- slc18a1.7 (solute carrier family 18 member A1 gene 7)
- kdr (kinase insert domain receptor)
- ccnd1 (cyclin D1)
- cdc42bpa (CDC42 binding protein kinase alpha)
- pon2 (paraoxonase 2)
- slc18a1.5 (solute carrier family 18 member A1 gene 5)

Identifier: DOID:255
Synonyms: angioma; chorangioma; chorangiomas; hemangiomas
Parent terms: is a cell type benign neoplasm; is a cardiovascular organ benign neoplasm; is a Vascular Tissue Neoplasms
Child terms with annotated genes: Cowden syndrome 1 (1); Sturge-Weber syndrome (4); arteriovenous malformation (28); capillary hemangioma (24); skin hemangioma (1); cavernous hemangioma (20); central nervous system hemangioma (20); hemangioblastoma (16)
